Disease: Lower limb hypertonia
Species: Homo sapiens
Database: DisGeNET, all sources
UMLS: C1845245
Class: Finding

Score 0.1 to 0.3 (21):
ATRX, CTNNB1, LBR, ALDH18A1, RARS1, SDHA, SDHB, SDHD, SPG7, KDM5C, SLC33A1, MTHFS, KDM1A, ATL1, MTPAP, VPS11, FA2H, RNASEH2B, PNPT1, SDHAF1, ST20-MTHFS
